abnormal circulating interleukin-12b level
Mus musculus (genes given as human orthologs), Harmonizome dataset MPO Gene-Phenotype Associations

anomaly in the amount in the blood of the p40 cytokine subunit that is a component of both interleukin-12 and interleukin-23 (Mammalian Phenotype Ontology, MP_0008646)

Link: http://www.informatics.jax.org/searches/Phat.cgi?id=MP:0008646
Set type: phenotype
Association: gene-phenotype associations from phenotyping studies of knockout mice
Measurement: association by various assays depending on phenotype

Genes (15):
SLAMF6, TICAM1, PELI1, UNC93B1, STAT1, MYD88, IRF5, IL22, IFIT2, NLRP3, TNFRSF10A, IL10, TRPM2, NFIL3, IL27
